hypoglycemia
Xenopus laevis, Alliance of Genome Resources disease annotations

A glucose metabolism disease that is characterized by abnormally low levels of blood glucose.

Identifier: DOID:9993
Synonyms: Fasting Hypoglycemia; hypoglycaemia; Postabsorptive Hypoglycemia; Postprandial Hypoglycemia; Reactive Hypoglycemia
Parent terms: is a endocrine pancreas disease; is a glucose metabolism disease
Child terms with annotated genes: hypoinsulinemic hypoglycemia with hemihypertrophy (2); hyperinsulinemic hypoglycemia (13)
Evidence codes: IEA electronic annotation

Associated genes (18):
- agtr2.L (angiotensin II receptor type 2 L homeolog): implicated via orthology, IEA based on AGTR2 (Hsa)
- akt2.L (v-akt murine thymoma viral oncogene homolog 2 L homeolog): implicated via orthology, IEA based on AKT2 (Hsa)
- akt2.S (v-akt murine thymoma viral oncogene homolog 2 S homeolog): implicated via orthology, IEA based on AKT2 (Hsa)
- epo.L (erythropoietin L homeolog): marker via orthology, IEA based on EPO (Hsa)
- epo.S (erythropoietin S homeolog): marker via orthology, IEA based on EPO (Hsa)
- gck.L (glucokinase (hexokinase 4) L homeolog): implicated via orthology, IEA based on GCK (Hsa)
- gck.S (glucokinase (hexokinase 4) S homeolog): implicated via orthology, IEA based on GCK (Hsa)
- glud1.L (glutamate dehydrogenase 1 L homeolog): implicated via orthology, IEA based on GLUD1 (Hsa)
- glud1.S (glutamate dehydrogenase 1 S homeolog): implicated via orthology, IEA based on GLUD1 (Hsa)
- hnf4a.L (hepatocyte nuclear factor 4 alpha L homeolog): implicated via orthology, IEA based on HNF4A (Hsa)
- hnf4a.S (hepatocyte nuclear factor 4 alpha S homeolog): implicated via orthology, IEA based on HNF4A (Hsa)
- ppp1r3a.L (protein phosphatase 1 regulatory subunit 3A L homeolog): implicated via orthology, IEA based on PPP1R3A (Hsa)
- ppp1r3a.S (protein phosphatase 1 regulatory subunit 3A S homeolog): implicated via orthology, IEA based on PPP1R3A (Hsa)
- prl.2.L (prolactin, gene 2 L homeolog): marker via orthology, IEA based on PRL (Hsa)
- prl.2.S (prolactin, gene 2 S homeolog): marker via orthology, IEA based on PRL (Hsa)
- prl.L (prolactin, gene 1 L homeolog): marker via orthology, IEA based on PRL (Hsa)
- prl.S (prolactin, gene 1 S homeolog): marker via orthology, IEA based on PRL (Hsa)
- ucp3.L (uncoupling protein 3 (mitochondrial, proton carrier) L homeolog): implicated via orthology, IEA based on UCP3 (Hsa)

Further genes annotated to more specific terms (9):
- insr.L (insulin receptor L homeolog)
- slc16a1.L (solute carrier family 16 member 1 L homeolog)
- slc16a1.S (solute carrier family 16 member 1 S homeolog)
- slc25a36.L (solute carrier family 25 (pyrimidine nucleotide carrier), member 36 L homeolog)
- insr.S (insulin receptor S homeolog)
- kcnj11.S (potassium inwardly rectifying channel subfamily J member 11 S homeolog)
- slc25a36.S (solute carrier family 25 (pyrimidine nucleotide carrier), member 36 S homeolog)
- hadh.L (hydroxyacyl-CoA dehydrogenase L homeolog)
- kcnj11.L (potassium inwardly rectifying channel subfamily J member 11 L homeolog)
